Compound: protocatechuic acid
Species: Homo sapiens
Database: DSigDB
Evidence: ChEMBL activity

Targets (2):
- GAA (alpha glucosidase): Potency 5011.9 nM
- POLB (DNA polymerase beta): Potency 25118.9 nM
